Disease: Seckel syndrome 7
Species: Danio rerio
Database: Alliance of Genome Resources disease annotations
Description: A Seckel syndrome that has material basis in compound heterozygous mutation in the NIN gene on chromosome 14q22.
Identifier: DOID:0070011
Synonyms: NIN-RELATED CONDITION; SCKL7
Parent terms: is a Seckel syndrome
Evidence codes: IEA electronic annotation

Associated genes (1):
- nin (ninein (GSK3B interacting protein)): implicated via orthology, IEA based on NIN (Hsa)
